phagocytic vesicle membrane
Mus musculus, Gene Ontology annotations

The lipid bilayer surrounding a phagocytic vesicle.

Identifier: GO:0030670
Synonyms: phagosome membrane
Parent terms: is a endocytic vesicle membrane; part of phagocytic vesicle
Child terms with annotated genes: early phagosome membrane (3); phagolysosome membrane (4)
Aspect: cellular component
Evidence codes: IBA biological aspect of ancestor; IDA direct assay; IEA electronic annotation; IMP mutant phenotype; ISO sequence orthology; ISS sequence or structural similarity; TAS traceable author statement

Genes annotated directly (18):
- Anxa3 (annexin A3): located in, IEA; ISO
- B2m (beta-2 microglobulin): located in, TAS
- Clec4e (C-type lectin domain family 4, member e): is active in, IDA PMID:18490740
- Dmbt1 (deleted in malignant brain tumors 1): located in, ISO
- Hvcn1 (hydrogen voltage-gated channel 1): located in, IDA PMID:24415791; IEA; ISO
- Lamp2 (lysosomal-associated membrane protein 2): located in, IMP (part of macrophage) PMID:9670047; IEA
- Mpeg1 (macrophage expressed gene 1): is active in, IDA PMID:37347855 | located in, IEA
- Pikfyve (phosphoinositide kinase, FYVE type zinc finger containing): is active in, IBA | located in, ISS; IEA; ISO
- Pip4p1 (phosphatidylinositol-4,5-bisphosphate 4-phosphatase 1): is active in, IBA | located in, IDA PMID:29378918; IEA
- Pip4p2 (phosphatidylinositol-4,5-bisphosphate 4-phosphatase 2): is active in, IBA | located in, IDA PMID:29378918; IEA
- Rab39a (RAB39A, member RAS oncogene family): located in, IDA PMID:31821587; IEA
- Rapgef1 (Rap guanine nucleotide exchange factor (GEF) 1): located in, ISO; IEA
- Sec61a1 (SEC61 translocon subunit alpha 1): located in, TAS
- Slc11a1 (solute carrier family 11 (proton-coupled divalent metal ion transporters), member 1): is active in, IBA | located in, IDA (part of macrophage) PMID:11067873; IMP (part of macrophage) PMID:11067873; IDA PMID:9034150; IDA PMID:9271100; 2 more
- Slc15a2 (solute carrier family 15 (H+/peptide transporter), member 2): is active in, ISO | located in, IEA
- Slc9a9 (solute carrier family 9 (sodium/hydrogen exchanger), member 9): located in, IDA PMID:35716776; IEA
- Tap1 (transporter 1, ATP-binding cassette, sub-family B (MDR/TAP)): located in, TAS
- Tcirg1 (T cell, immune regulator 1, ATPase, H+ transporting, lysosomal V0 protein A3): located in, IDA PMID:19549681

Genes annotated directly: located in, IEA (55):
2410137M14Rik, Appl2, Coro1a, Dnm2, H2-M1, H2-M10.1, H2-M10.2, H2-M10.3, H2-M10.4, H2-M10.5, H2-M10.6, H2-M11, H2-M2, H2-M3, H2-M5, H2-M9, H2-Q1, H2-Q2, H2-Q4, H2-Q6, H2-T22, H2-T24, H2-T27, H2-T5, Inpp5b,
Irgm1, Lamp1, Mcoln1, Mtmr4, Ocrl, Rab10, Rab11a, Rab11b, Rab20, Rab22a, Rab23, Rab31, Rab32, Rab34, Rab38, Rab43, Rab5a, Rab7, Rab7b, Rab8a, Rab8b, Rab9, Rab9b, Rilp, Slc48a1,
Syt7, Tlr1, Tlr2, Tlr6, Vamp7

Genes annotated directly: located in, TAS; IEA (10):
H2-D1, H2-K1, H2-L, H2-Q10, H2-Q7, H2-Q8, H2-Q9, H2-T23, H2-T3, Tapbp

Further genes annotated to more specific terms (1):
Pfpl
